GO term: N-methyltransferase activity
Species: Sus scrofa
Database: Gene Ontology annotations
Description: Catalysis of the transfer of a methyl group to the nitrogen atom of an acceptor molecule.
Identifier: GO:0008170
Parent terms: is a methyltransferase activity
Child terms with annotated genes: rRNA (adenine-N6,N6-)-dimethyltransferase activity (4); phosphatidyl-N-methylethanolamine N-methyltransferase activity (1); mRNA 5'-cap (guanine-N7-)-methyltransferase activity (1); phenylethanolamine N-methyltransferase activity (1); phosphatidylethanolamine N-methyltransferase activity (1); nicotinamide N-methyltransferase activity (1); rRNA (adenine-N6-)-methyltransferase activity (1); arginine N-methyltransferase activity (13); lysine N-methyltransferase activity (57); glycine N-methyltransferase activity (1); protein-L-histidine N-tele-methyltransferase activity (2); protein-glutamine N-methyltransferase activity (4); histamine N-methyltransferase activity (1); rRNA (uridine-N3-)-methyltransferase activity (1); rRNA (cytosine-N4-)-methyltransferase activity (1); protein-L-histidine N-pros-methyltransferase activity (2); tRNA (guanine(10)-N2)-methyltransferase activity (1); tRNA (guanine(26)-N2)-dimethyltransferase activity (1); tRNA (guanine(6)-N2)-methyltransferase activity (1); tRNA (guanine(7)-N2)-methyltransferase activity (1); tRNA (guanine(27)-N2)-dimethyltransferase activity (1)
Aspect: molecular function
Evidence codes: IBA biological aspect of ancestor; IEA electronic annotation

Genes annotated directly (1):
- INMT (indolethylamine N-methyltransferase): enables, IBA

Genes annotated directly: enables, IEA (4):
- HNMT (histamine N-methyltransferase)
- METTL5 (methyltransferase 5, N6-adenosine)
- PRMT1 (protein arginine methyltransferase 1)
- HEMK1 (HemK methyltransferase family member 1)

Further genes annotated to more specific terms (90):
EHMT2, PRDM7, LOC100514009, EZH2, NSD1, METTL23, KMT5B, VCPKMT, SETD5, EZH1, EEF1AKMT1, PRMT2, ANTKMT, SMYD2, SETD3, EHMT1, KMT2B, TRMT1, ZCCHC4, PRMT6, SETD6, NSD2, NDUFAF7, EEF1AKMT4, METTL18,
PRDM8, ASH1L, FBXO11, METTL22, PRMT8, PRMT5, EEF1AKMT3, NNMT, SETD1A, SETBP1, PRMT7, SUV39H1, PRMT9, KMT2C, DIMT1, METTL21C, SMYD5, PRMT3, METTL21A, NSD3, TRMT1L, ETFBKMT, SETDB2, TFB2M, TRMT11,
LOC106509183, DOT1L, METTL25B, CARNMT1, TP53BP1, KMT5C, EEF2KMT, METTL13, SETD7, CARM1, SETD1B, KMT2A, PRDM16, THUMPD3, METTL15, METTL9, EEF1AKMT2, PEMT, CAMKMT, CSKMT, KMT5A, FBLL1, PNMT, JARID2, RNMT,
GNMT, FBL, PRDM2, SMYD3, PRDM6, SETD2, SMYD1, SETDB1, TFB1M, FDXACB1, SETD4, SUV39H2, ZNF605, HEMK2, ATPSCKMT
